Organism: Heterocephalus glaber
Source: singleCellBase
Tissue: Spleen

Markers, PMID 31751331 (6):
- Ccl5 (C-C motif chemokine ligand 5)
- Cd27 (CD27 molecule)
- Cd3e (CD3 epsilon subunit of T-cell receptor complex)
- Cd8a (CD8 subunit alpha)
- LOC101702156 (granzyme B)
- LOC101726631 (granzyme A)

Cell type: T cells, Spleen
Papers: Single-cell transcriptomics of the naked mole-rat reveals unexpected features of mammalian immunity
